Organism: Homo sapiens
Source: Enrichr library BioCarta 2016
Set type: genes taking part in a curated pathway
Resource: http://cgap.nci.nih.gov/Pathways/BioCarta_Pathways

Genes (9):
- RCC1 (regulator of chromosome condensation 1)
- NUP153 (nucleoporin 153)
- RAN (RAN, member RAS oncogene family)
- RANBP1 (RAN binding protein 1)
- NUP210 (nucleoporin 210)
- NUP214 (nucleoporin 214)
- RANGAP1 (Ran GTPase activating protein 1)
- RANBP2 (RAN binding protein 2)
- NUP62 (nucleoporin 62)

Gene set: Cycling of Ran in nucleocytoplasmic transport Homo sapiens h ranPathway
